regulation of multicellular organismal development
Xenopus laevis, Gene Ontology annotations

Any process that modulates the frequency, rate or extent of multicellular organismal development.

Identifier: GO:2000026
Parent terms: is a regulation of developmental process; is a regulation of multicellular organismal process
Regulates: regulates multicellular organism development
Child terms with annotated genes: regulation of epithelial cell differentiation (9); regulation of skeletal muscle tissue regeneration (1); regulation of embryonic development (9); regulation of nervous system development (33); regulation of heart growth (1); regulation of cartilage development (8); regulation of biomineral tissue development (4); regulation of vasculature development (22); regulation of bone development (1); regulation of hemopoiesis (35); regulation of epithelial tube formation (1)
Aspect: biological process
Evidence codes: IEA electronic annotation

Genes annotated directly: acts upstream of or within, IEA (17):
- add1.L (adducin 1 L homeolog)
- add1.S (adducin 1 S homeolog)
- bmp4.L (bone morphogenetic protein 4 L homeolog)
- bmp4.S (bone morphogenetic protein 4 S homeolog)
- bmp7.L (bone morphogenetic protein 7, gene 1 L homeolog)
- bmp7.S (bone morphogenetic protein 7, gene 1 S homeolog)
- bmpr2.S (bone morphogenetic protein receptor type II S homeolog)
- ccn1.L (cellular communication network factor 1 L homeolog)
- ccn1.S (cellular communication network factor 1 S homeolog)
- frzb2.L (frizzled related protein 2 L homeolog)
- frzb2.S (frizzled related protein 2 S homeolog)
- runx1.L (RUNX family transcription factor 1 L homeolog)
- runx1.S (RUNX family transcription factor 1 S homeolog)
- sfrp1.L (secreted frizzled-related protein 1 L homeolog)
- sfrp1.S (secreted frizzled-related protein 1 S homeolog)
- zbtb16.L (zinc finger and BTB domain containing 16 L homeolog)
- zbtb16.S (zinc finger and BTB domain containing 16 S homeolog)

Further genes annotated to more specific terms (114):
mtdh.L, ncmap.S, numbl.L, fbn1.S, rbm15.S, foxd3.L, klhl25.L, gdnf.L, fbxw7.L, rnf10.S, ovol2.S, mtdh.S, zfp36l2.S, ets1.L, csf3.S, wnt11.S, lhx1.L, apln.S, bag6.S, tesc.L, kdm1a.L, il11ra.L, numb.S, ventx1.L, fbn1.L,
fgf2.L, cnmd.S, foxd3.S, hes2.L, rara.S, zfp36l2.L, sars1.S, aplnr.L, ambra1.S, adgrb2.L, amigo1.S, rflna.L, foxg1.L, zic2.L, wdpcp.L, elapor2.L, prmt1.S, septin7.L, fbxw7.S, gpr137b.L, jup.S, ovol2.L, rflna.S, pou5f3.2.L, ets1.S,
brd4.L, tgfb1.L, mgp.L, zfpm1.L, foxo3.L, qki.S, cnmd.L, pak3.L, sars1.L, fxr1.S, cdh2.L, thbs1.S, ctnnb1.L, brd4.S, rflnb.L, extl3.S, bcl6.S, fgf1.L, fgf9.S, skic8.L, bglap.S, zic2.S, tmem178a.S, ncmap.L, cbfa2t2.L,
prtg.L, prmt1.L, csf3.L, loxl2.L, mgp.S, ephb1.S, rflnb.S, dact1.S, thbs2.L, fxr1.L, bag6.L, gdf5.S, btg1.S, extl3.L, qki.L, ankh.S, pithd1.L, fgf13.L, bcl6.L, tmem98.L, rbm15.L, gdf5.L, lama4.L, vash2.L, vash1.L,
aplnr.S, notch3.L, zfpm1.S, thbs2.S, prtg.S, serpinf1.L, rassf10.L, vash2.S, shoc2.S, mturn.S, sh3rf1.S, sox12.S, lama5.L, srpx2.L
